GPRC5B
Homo sapiens, miEAA, NPInter mature

microRNAs (100):
- hsa-miR-892b
- hsa-miR-650
- hsa-miR-3148
- hsa-miR-659-3p
- hsa-miR-1908-5p
- hsa-miR-3125
- hsa-miR-132-3p
- hsa-miR-187-3p
- hsa-miR-340-3p
- hsa-miR-10a-3p
- hsa-miR-26a-1-3p
- hsa-miR-3146
- hsa-miR-605-5p
- hsa-miR-1264
- hsa-miR-26b-3p
- hsa-miR-6766-3p
- hsa-miR-555
- hsa-miR-1207-3p
- hsa-miR-3159
- hsa-miR-542-3p
- hsa-miR-1827
- hsa-miR-3196
- hsa-miR-34c-3p
- hsa-miR-3167
- hsa-miR-152-3p
- hsa-miR-422a
- hsa-miR-1260b
- hsa-miR-124-3p
- hsa-miR-524-3p
- hsa-miR-30a-3p
- hsa-miR-495-3p
- hsa-miR-148b-3p
- hsa-miR-23b-3p
- hsa-miR-640
- hsa-miR-513a-3p
- hsa-miR-711
- hsa-miR-191-3p
- hsa-miR-148a-3p
- hsa-miR-4782-3p
- hsa-miR-4316
- hsa-miR-143-3p
- hsa-miR-378b
- hsa-miR-449b-3p
- hsa-miR-629-3p
- hsa-miR-3184-5p
- hsa-miR-23c
- hsa-miR-3147
- hsa-miR-3180-3p
- hsa-miR-30e-3p
- hsa-miR-147a
- hsa-miR-130a-3p
- hsa-miR-145-3p
- hsa-miR-644a
- hsa-miR-4255
- hsa-miR-539-5p
- hsa-miR-548m
- hsa-miR-378a-3p
- hsa-miR-665
- hsa-miR-212-3p
- hsa-miR-125b-1-3p
- hsa-miR-518c-3p
- hsa-miR-378c
- hsa-miR-876-3p
- hsa-miR-219a-1-3p
- hsa-miR-1321
- hsa-miR-4270
- hsa-miR-154-3p
- hsa-miR-361-3p
- hsa-miR-3065-3p
- hsa-miR-548s
- hsa-miR-142-3p
- hsa-miR-4261
- hsa-miR-377-3p
- hsa-miR-23a-3p
- hsa-miR-1260a
- hsa-miR-885-3p
- hsa-miR-450b-3p
- hsa-miR-3157-5p
- hsa-miR-370-3p
- hsa-miR-1298-5p
- hsa-miR-7-2-3p
- hsa-miR-1324
- hsa-miR-149-3p
- hsa-miR-512-3p
- hsa-miR-887-3p
- hsa-miR-1909-3p
- hsa-miR-323a-3p
- hsa-miR-3152-3p
- hsa-miR-520d-3p
- hsa-miR-663a
- hsa-miR-494-3p
- hsa-miR-30d-3p
- hsa-miR-615-3p
- hsa-miR-744-3p
- hsa-miR-298
- hsa-miR-3074-3p
- hsa-miR-1299
- hsa-miR-3192-5p
- hsa-miR-423-3p
- hsa-miR-7-1-3p
